copper chaperone activity
Escherichia coli K-12, Gene Ontology annotations

Directly binding to and delivering copper ions to a target protein.

Identifier: GO:0016531
Synonyms: copper carrier activity
Parent terms: is a metallochaperone activity
Aspect: molecular function
Evidence codes: IDA direct assay

Genes annotated directly (1):
- cusF (copper/silver export system periplasmic binding protein): enables, IDA PMID:18847219
